regulation of the force of heart contraction (GO:0002026)
Rattus norvegicus, miEAA, GO Annotations indirect mature

microRNAs (1):
rno-miR-1-3p
